# autosomal recessive nonsyndromic deafness 23

Organism: Homo sapiens
Source: Alliance of Genome Resources disease annotations
Evidence codes: IAGP association of genotype and phenotype; IEA electronic annotation

An autosomal recessive nonsyndromic deafness that is characterized by prelingual onset with severe to profound, stable hearing loss and has material basis in mutation in the PCDH15 gene on chromosome 10q21.

Associated genes (1):
- PCDH15 (protocadherin related 15): implicated, IAGP | implicated via orthology, IEA based on Pcdh15 (Mmu)

Identifier: DOID:0110481
Synonyms: autosomal recessive deafness 23; AUTOSOMAL RECESSIVE NONSYNDROMIC HEARING LOSS 23; DFNB23
Parent terms: is a autosomal recessive nonsyndromic deafness
